# metabolite

Organism: Homo sapiens
Source: Harmonizome dataset GeneRIF Biological Term Annotations
Set type: biological term
Association: gene-biological term associations from literature-supported statements describing functions of genes
Measurement: association by literature curation

Any intermediate or product resulting from metabolism. (Experimental Factor Ontology, EFO_0004727)

Genes (78):
ABCB1, ABCC6, ADORA2B, AKR1C1, ALOX5, APC, APOE, APP, AS3MT, BTN3A1, CACNA1C, CES1, CES2, CHRNA3, CHRNA5, CISD1, COMT, CSF2, CXCL8, CYP1A1, CYP1A2, CYP1B1, CYP27A1, CYP2A6, CYP2B6,
CYP2C19, CYP2C8, CYP2C9, CYP2D6, CYP2E1, CYP3A4, CYP3A5, DHCR7, ESR1, ESR2, FOXM1, GALT, GC, GJA3, GSTA1, GSTM1, HMOX1, HSD11B2, IDH1, IDH2, KLRK1, LPCAT1, MAPK8, MAPT, MC1R,
MTOR, MYCN, NAT2, NOS2, ODC1, P2RY12, PKM, PPARG, PTGDR2, PTGDS, PTGS2, SCN1A, SIRT2, SIRT6, SLC49A4, SLC4A4, SLCO1B1, SOD2, SPTLC1, SQOR, TALDO1, TGM2, TPMT, TRGV9, TRPM2,
UGT1A1, UGT2B17, WRN
